GO term: CXCL12-activated CXCR4 signaling pathway
Species: Homo sapiens
Database: Gene Ontology annotations
Description: The series of molecular signals initiated by the binding of the C-X-C chemokine CXCL12 to a C-X-C chemokine type 4 receptor (CXCR4) on the surface of a target cell, and ending with the regulation of a downstream cellular process, e.g. transcription.
Identifier: GO:0038160
Synonyms: CXCL12-activated CXCR4 signalling pathway
Parent terms: is a chemokine (C-X-C motif) ligand 12 signaling pathway; is a C-X-C chemokine receptor CXCR4 signaling pathway
Aspect: biological process
Evidence codes: IBA biological aspect of ancestor; IDA direct assay; IGI genetic interaction; IMP mutant phenotype

Genes annotated directly (5):
- CXCL12 (C-X-C motif chemokine ligand 12): involved in, IGI with CXCR4 (part of positive regulation of vasculature development) PMID:27693460; IDA PMID:39093700
- ENTREP1 (endosomal transmembrane epsin interactor 1): involved in, IMP PMID:34927784
- WBP1L (WW domain binding protein 1 like): involved in, IBA
- TREM2 (triggering receptor expressed on myeloid cells 2): acts upstream of or within positive effect, IMP (occurs in microglial cell) PMID:33097708
- CXCR4 (C-X-C motif chemokine receptor 4): involved in, IMP PMID:24912431; IGI with CXCL12 (part of positive regulation of vasculature development) PMID:27693460; IDA PMID:28978524; IDA PMID:39093700
